DUSP2 (Homo sapiens): relations recorded in MSigDB transcription factor motif sets

DUSP2 has its expression controlled by CEBPA; MAFG; NF1; NFE2L1; RUNX1; SMAD1; SRF; TLX2.